tRNA(Phe) (7-(3-amino-3-carboxypropyl)wyosine37-C2)-hydroxylase activity
Bos taurus, Gene Ontology annotations

Catalysis of the reaction: 2-oxoglutarate + O2 + 7-[(3S)-(3-amino-3-carboxypropyl)]-wyosine37 in tRNAPhe = succinate + carbon dioxide + 7-(2-hydroxy-3-amino-3-carboxypropyl)-wyosine37 in tRNAPhe.

Identifier: GO:0102524
Synonyms: tRNAPhe (7-(3-amino-3-carboxypropyl)wyosine37-C2)-hydroxylase activity
Parent terms: is a 2-oxoglutarate-dependent dioxygenase activity; is a catalytic activity, acting on a tRNA
Aspect: molecular function
Evidence codes: IBA biological aspect of ancestor; IEA electronic annotation

Genes annotated directly (1):
- TYW5 (tRNA-yW synthesizing protein 5): enables, IEA; IBA
